Organism: Macaca mulatta
Source: Gene Ontology annotations
Aspect: cellular component
Evidence codes: IEA electronic annotation

Genes annotated directly (4):
- ALDH3A1 (aldehyde dehydrogenase 3 family member A1): is active in, IEA
- ALDH1A1 (aldehyde dehydrogenase 1 family member A1): is active in, IEA
- ZG16 (zymogen granule protein 16): located in, IEA
- LOC106996453 (aldo-keto reductase family 1 member B10): is active in, IEA

GO term: mucus layer
An extracellular region part that consists of a protective layer of mucus secreted by epithelial cells lining tubular organs of the body such as the colon or secreted into fluids such as saliva. Mucus is a viscous slimy secretion consisting of mucins (i.e. highly glycosylated mucin proteins) and various inorganic salts dissolved in water, with suspended epithelial cells and leukocytes.
Identifier: GO:0070701
Synonyms: mucous; mucous layer; mucus
Parent terms: is a cellular anatomical structure; part of extracellular region
